Organism: Saccharomyces cerevisiae S288C
Source: Saccharomyces Genome Database phenotype annotations

Genes whose perturbation gives this phenotype (3):
- DOA4 (ubiquitin-specific protease DOA4): null, classical genetics, 4-fold higher chromium accumulation than wild type at an external concentration of 50 uM CrO3 PMID:19628586
- END3 (End3p): null, classical genetics, 4-fold higher chromium accumulation than wild type at an external concentration of 50 uM CrO3 PMID:19628586
- SAC6 (fimbrin): null, classical genetics, 4-fold higher chromium accumulation than wild type at an external concentration of 50 uM CrO3 PMID:19628586

Phenotype: chemical compound accumulation: increased (chromium(3+))
Parent terms: is a chemical compound accumulation: increased
